GO term: regulation of TOR signaling
Species: Caenorhabditis elegans
Database: Gene Ontology annotations
Description: Any process that modulates the frequency, rate or extent of TOR signaling.
Identifier: GO:0032006
Synonyms: regulation of target of rapamycin signaling pathway; regulation of target of rapamycin signalling pathway; regulation of TOR signaling pathway; regulation of TOR signalling pathway
Parent terms: is a regulation of intracellular signal transduction
Regulates: regulates TOR signaling
Child terms with annotated genes: negative regulation of TOR signaling (7); positive regulation of TOR signaling (16); regulation of TORC1 signaling (23); regulation of TORC2 signaling (1)
Aspect: biological process
Evidence codes: IEA electronic annotation; IMP mutant phenotype

Genes annotated directly (1):
- pept-1 (Peptide transporter family 1): involved in, IMP PMID:24999909

Genes annotated directly: involved in, IEA (5):
- gba-1 (Putative glucosylceramidase 1)
- gba-2 (Putative glucosylceramidase 2)
- gba-3 (Putative glucosylceramidase 3)
- gba-4 (Putative glucosylceramidase 4)
- lmtr-3 (Late endosomal/lysosomal adaptor and MAPK and MTOR activator 5)

Further genes annotated to more specific terms (23):
nprl-3, npp-20, raga-1, F54B3.1, aak-1, atx-3, lmtr-5, T26C12.3, nprl-2, wac-1.1, F39C12.1, rheb-1, aak-2, flcn-1, otub-4, alfa-1, ragc-1, npp-18, sesn-1, lmtr-2, prk-2, cyk-3, mel-26
